# M2 macrophage, Liver, Hepatocellular Carcinoma

Organism: Homo sapiens
Source: CellMarker 2.0
Tissue: Liver
Condition: Hepatocellular Carcinoma

Marker genes (1):
- MRC1 (mannose receptor C-type 1): reported as CD206; experiment (PMID 30854665)

Cell Ontology: CL:0000890
Papers: Endoplasmic Reticulum Stress Causes Liver Cancer Cells to Release Exosomal miR-23a-3p and Up-regulate Programmed Death Ligand 1 Expression in Macrophages. Hepatology (Baltimore, Md.) 2019 (PMID 30854665)
